# fatty acid 2-hydroxylase activity

Organism: Bos taurus
Source: Gene Ontology annotations
Aspect: molecular function
Evidence codes: IBA biological aspect of ancestor; IEA electronic annotation

Catalysis of the hydroxylation of the C-2 position in a fatty acid. The 2-hydroxylation may occur on free fatty acids or within the fatty acyl chain of a sphingolipid.

Genes annotated directly (1):
- FA2H (fatty acid 2-hydroxylase): enables, IEA; IBA

Identifier: GO:0080132
Synonyms: fatty acid alpha-hydroxylase activity
Parent terms: is a oxidoreductase activity, acting on paired donors, with incorporation or reduction of molecular oxygen, another compound as one donor, and incorporation of one atom of oxygen
Child terms with annotated genes: free fatty acid 2-hydroxylase activity (1); 4-hydroxysphinganine ceramide fatty acyl 2-hydroxylase activity (1)
